# exocyst localization (GO:0051601)

Organism: Drosophila melanogaster
Source: FlyEnrichr library GO Biological Process GeneRIF
Set type: genes linked to the term through PubMed papers that mention both

Genes (10):
cher dyl Exo84 Rab11 Rab8 Rala Sec15 Sec5 Sec6 sktl
